phosphopentomutase activity
Schizosaccharomyces pombe, Gene Ontology annotations

Catalysis of the reaction: D-ribose 1-phosphate = D-ribose 5-phosphate. Also converts 2-deoxy-alpha-D-ribose 1-phosphate into 2-deoxy-D-ribose 5-phosphate.

Identifier: GO:0008973
Parent terms: is a intramolecular phosphotransferase activity
Aspect: molecular function
Evidence codes: IBA biological aspect of ancestor; IEA electronic annotation; ISS sequence or structural similarity

Genes annotated directly (1):
- pgm2 (phosphoglucomutase): enables, IEA; ISS; IBA
